GO term: mesenchymal cell proliferation
Species: Homo sapiens
Database: Gene Ontology annotations
Description: The multiplication or reproduction of cells, resulting in the expansion of a mesenchymal cell population. A mesenchymal cell is a cell that normally gives rise to other cells that are organized as three-dimensional masses, rather than sheets.
Identifier: GO:0010463
Parent terms: is a cell population proliferation
Child terms with annotated genes: mesenchymal cell proliferation involved in lung development (2); kidney mesenchymal cell proliferation (3); mesenchymal cell proliferation involved in ureteric bud development (2); metanephric cap mesenchymal cell proliferation involved in metanephros development (1)
Aspect: biological process
Evidence codes: IDA direct assay; IEA electronic annotation

Genes annotated directly (3):
- FGF4 (fibroblast growth factor 4): involved in, IDA PMID:11023873
- FGF7 (fibroblast growth factor 7): involved in, IDA PMID:11023837
- MSX1 (msh homeobox 1): involved in, IEA

Further genes annotated to more specific terms (8):
TBX2, STAT1, BMP2, GPC3, OSR1, FGFR2, SHH, BMP7
